Organism: Rattus norvegicus
Source: Gene Ontology annotations
Aspect: biological process
Evidence codes: IBA biological aspect of ancestor; IEA electronic annotation; IMP mutant phenotype; ISO sequence orthology; ISS sequence or structural similarity

Genes annotated directly (9):
- Ager (advanced glycosylation end product-specific receptor): involved in, ISO
- Arc (activity-regulated cytoskeleton-associated protein): involved in, IMP PMID:10818134; ISS; IBA; ISO
- Cyp46a1 (cytochrome P450, family 46, subfamily a, polypeptide 1): involved in, ISO
- Gsk3b (glycogen synthase kinase 3 beta): involved in, ISS; ISO
- Nlgn3 (neuroligin 3): involved in, ISS; ISO; ISS PMID:21808020
- Nsg1 (neuronal vesicle trafficking associated 1): involved in, IMP PMID:15911354
- Pirb (paired Ig-like receptor B): involved in, ISO
- Shank3 (SH3 and multiple ankyrin repeat domains 3): involved in, ISS; ISO
- Ythdf1 (YTH N6-methyladenosine RNA binding protein F1): involved in, IEA; ISO

Genes annotated directly: acts upstream of or within, ISO (4):
Ncstn Nf1 Paip2 Pak1

Further genes annotated to more specific terms (43):
Abl1, Adcy1, Adcy8, Adora1, Adora2a, Adrb1, Akap5, Apoe, App, C11h22orf39, Chrna7, Cpeb3, Creb1, Crtc1, Cx3cr1, Drd1, Drd2, Eif2ak4, Epha4, Ephb2, Fam107a, Fmr1, Fxr1, Hnrnpk, Igsf11,
Lgmn, Mme, Nos1, Nptn, Nrgn, Pde9a, Ppp1r9a, Prkar1b, Prnp, Ptn, Ptpn5, Reln, Shisa7, Slc18a3, Sqstm1, Stau1, Tyrobp, Zdhhc2

GO term: regulation of long-term synaptic potentiation
Any process that modulates the frequency, rate or extent of long-term synaptic potentiation.
Identifier: GO:1900271
Parent terms: is a regulation of synaptic plasticity
Regulates: regulates long-term synaptic potentiation
Child terms with annotated genes: negative regulation of long-term synaptic potentiation (14); positive regulation of long-term synaptic potentiation (32)
